Organism: Candidozyma auris
Source: Gene Ontology annotations
Aspect: biological process
Evidence codes: IEA electronic annotation

Genes annotated directly (1):
- CJI97_005450: acts upstream of or within, IEA

Further genes annotated to more specific terms (1):
B9J08_003480

GO term: cell morphogenesis
The developmental process in which the size or shape of a cell is generated and organized.
Identifier: GO:0000902
Synonyms: cellular morphogenesis
Parent terms: is a anatomical structure morphogenesis
Child terms with annotated genes: unidimensional cell growth (1)
